glycosylation
Homo sapiens, Harmonizome dataset Phosphosite Textmining Biological Term Annotations

The covalent attachment and further modification of carbohydrate residues to a substrate molecule. (Gene Ontology, GO_0070085)

Set type: biological term
Association: protein-biological term associations by occurrence of biological term in abstracts of publications describing phosphosite on protein
Measurement: association by text-mining

Genes (58):
- ABCA4 (ATP binding cassette subfamily A member 4)
- AGTR2 (angiotensin II receptor type 2)
- AKT1 (AKT serine/threonine kinase 1)
- AQP2 (aquaporin 2)
- BMP15 (bone morphogenetic protein 15)
- C1R (complement C1r)
- CEBPB (CCAAT enhancer binding protein beta)
- CHGA (chromogranin A)
- CRTC2 (CREB regulated transcription coactivator 2)
- CSN1S1 (casein alpha s1)
- DAG1 (dystroglycan 1)
- DLG1 (discs large MAGUK scaffold protein 1)
- DNMT1 (DNA methyltransferase 1)
- DPM1 (dolichyl-phosphate mannosyltransferase subunit 1, catalytic)
- EIF2S1 (eukaryotic translation initiation factor 2 subunit alpha)
- ESR2 (estrogen receptor 2)
- F9 (coagulation factor IX)
- FXYD1 (FXYD domain containing ion transport regulator 1)
- GDPD5 (glycerophosphodiester phosphodiesterase domain containing 5)
- GFPT2 (glutamine--fructose-6-phosphate transaminase 2)
- GSK3B (glycogen synthase kinase 3 beta)
- HTR2C (5-hydroxytryptamine receptor 2C)
- IGFBP2 (insulin like growth factor binding protein 2)
- IGFBP3 (insulin like growth factor binding protein 3)
- IGFBP5 (insulin like growth factor binding protein 5)
- IGFBP6 (insulin like growth factor binding protein 6)
- ITGB3 (integrin subunit beta 3)
- KCNJ1 (potassium inwardly rectifying channel subfamily J member 1)
- KRT18 (keratin 18)
- KRT6C (keratin 6C)
- KRT8 (keratin 8)
- LCN1 (lipocalin 1)
- LPO (lactoperoxidase)
- LY6G6F (lymphocyte antigen 6 family member G6F)
- MAP2K2 (mitogen-activated protein kinase kinase 2)
- MAPT (microtubule associated protein tau)
- MIF (macrophage migration inhibitory factor)
- MPIG6B (megakaryocyte and platelet inhibitory receptor G6b)
- MUC1 (mucin 1, cell surface associated)
- MYC (MYC proto-oncogene, bHLH transcription factor)
- NOS3 (nitric oxide synthase 3)
- OGT (O-linked N-acetylglucosamine (GlcNAc) transferase)
- P2RY2 (purinergic receptor P2Y2)
- PILRA (paired immunoglobin like type 2 receptor alpha)
- PKD2 (polycystin 2, transient receptor potential cation channel)
- POLR2A (RNA polymerase II subunit A)
- PRKCZ (protein kinase C zeta)
- RHO (rhodopsin)
- RIOK2 (RIO kinase 2)
- RPS6KB1 (ribosomal protein S6 kinase B1)
- SCN4A (sodium voltage-gated channel alpha subunit 4)
- SLC5A6 (solute carrier family 5 member 6)
- SLITRK1 (SLIT and NTRK like family member 1)
- SNAP91 (synaptosome associated protein 91)
- SP1 (Sp1 transcription factor)
- SYT12 (synaptotagmin 12)
- TP53 (tumor protein p53)
- ZFP36 (ZFP36 zinc finger CCCH-type)
